Gene list: Regulation of Ubiquitin-Dependent Protein Catabolic Process (GO:2000058)
Species: Homo sapiens
Database: Enrichr library GO Biological Process 2026
Set type: genes annotated to a Gene Ontology biological process
Resource: http://www.geneontology.org/

Genes (57):
- CAV3 (caveolin 3)
- MTOR (mechanistic target of rapamycin kinase)
- CLU (clusterin)
- GNA12 (G protein subunit alpha 12)
- PTK2B (protein tyrosine kinase 2 beta)
- DESI1 (desumoylating isopeptidase 1)
- IKBKG (inhibitor of nuclear factor kappa B kinase regulatory subunit gamma)
- QRICH2 (glutamine rich 2)
- UFL1 (UFM1 specific ligase 1)
- PLK1 (polo like kinase 1)
- TRIM39 (tripartite motif containing 39)
- RPS7 (ribosomal protein S7)
- L3MBTL3 (L3MBTL histone methyl-lysine binding protein 3)
- COMMD1 (copper metabolism domain containing 1)
- SGTA (small glutamine rich tetratricopeptide repeat co-chaperone alpha)
- RPL5 (ribosomal protein L5)
- NFE2L2 (NFE2 like bZIP transcription factor 2)
- PTK2 (protein tyrosine kinase 2)
- USP14 (ubiquitin specific peptidase 14)
- FBXW7 (F-box and WD repeat domain containing 7)
- ATXN3 (ataxin 3)
- HIPK2 (homeodomain interacting protein kinase 2)
- DMWD (DM1 locus, WD repeat containing)
- ARAF (A-Raf proto-oncogene, serine/threonine kinase)
- KAT2B (lysine acetyltransferase 2B)
- FOXF2 (forkhead box F2)
- TRAF7 (TNF receptor associated factor 7)
- PYHIN1 (pyrin and HIN domain family member 1)
- LATS1 (large tumor suppressor kinase 1)
- WDR20 (WD repeat domain 20)
- TAF1 (TATA-box binding protein associated factor 1)
- RNF139 (ring finger protein 139)
- ZNF418 (zinc finger protein 418)
- RPL11 (ribosomal protein L11)
- CDK5RAP3 (CDK5 regulatory subunit associated protein 3)
- HERPUD1 (homocysteine inducible ER protein with ubiquitin like domain 1)
- PDCL3 (phosducin like 3)
- CDK1 (cyclin dependent kinase 1)
- RPL23 (ribosomal protein L23)
- PML (PML nuclear body scaffold)
- GLMN (glomulin)
- TGFB1I1 (transforming growth factor beta 1 induced transcript 1)
- CDKN2A (cyclin dependent kinase inhibitor 2A)
- RAD23A (RAD23 nucleotide excision repair protein A)
- AXIN1 (axin 1)
- BCAP31 (B cell receptor associated protein 31)
- UBQLN4 (ubiquilin 4)
- USP5 (ubiquitin specific peptidase 5)
- HFE (homeostatic iron regulator)
- RAD23B (RAD23 nucleotide excision repair protein B)
- CCDC22 (CCC complex scaffolding subunit CCDC22)
- SMURF1 (SMAD specific E3 ubiquitin protein ligase 1)
- LAPTM5 (lysosomal protein transmembrane 5)
- NUB1 (negative regulator of ubiquitin like proteins 1)
- PTEN (phosphatase and tensin homolog)
- XPO1 (exportin 1)
- UBE3A (ubiquitin protein ligase E3A)
